phosphatidylinositol 3-kinase complex
Canis lupus familiaris, Gene Ontology annotations

A protein complex capable of phosphatidylinositol 3-kinase activity and containing subunits of any phosphatidylinositol 3-kinase (PI3K) enzyme. These complexes are divided in three classes (called I, II and III) that differ for their presence across taxonomic groups and for the type of their constituents. Catalytic subunits of phosphatidylinositol 3-kinase enzymes are present in all 3 classes; regulatory subunits of phosphatidylinositol 3-kinase enzymes are present in classes I and III; adaptor proteins have been observed in class II complexes and may be present in other classes too.

Identifier: GO:0005942
Synonyms: 1-phosphatidylinositol 3-kinase complex; phosphoinositide 3-kinase complex; PI3K complex
Parent terms: is a transferase complex, transferring phosphorus-containing groups; is a membrane protein complex; part of extrinsic component of membrane
Child terms with annotated genes: phosphatidylinositol 3-kinase complex, class III (9); phosphatidylinositol 3-kinase complex, class I (8)
Aspect: cellular component
Evidence codes: IBA biological aspect of ancestor; IEA electronic annotation

Genes annotated directly (3):
- PIK3CD (phosphatidylinositol-4,5-bisphosphate 3-kinase catalytic subunit delta): part of, IBA; IEA
- PIK3R5 (phosphoinositide-3-kinase regulatory subunit 5): part of, IBA; IEA
- PIK3CB (phosphatidylinositol-4,5-bisphosphate 3-kinase catalytic subunit beta): part of, IBA; IEA

Genes annotated directly: part of, IEA (17):
CISH, SOCS2, A0A8I3NLZ1, SOCS7, PIK3CG, SOCS5, PIK3C2B, SOCS4, PIK3C2G, LOC100856339, SOCS3, SOCS6, PIK3CA, PIK3C2A, PIK3R2, PIK3R6, PIK3R1

Further genes annotated to more specific terms (9):
ATG14, BECN1, BECN2, NRBF2, PIK3C3, PIK3R4, RB1CC1, ULK1, UVRAG
